cellular response to arsenic-containing substance (GO:0071243)
Homo sapiens, miEAA, GO Annotations indirect mature

microRNAs (405):
hsa-let-7c-3p, hsa-miR-1-3p, hsa-miR-101-3p, hsa-miR-103a-3p, hsa-miR-106a-3p, hsa-miR-106a-5p, hsa-miR-106b-5p, hsa-miR-10a-5p, hsa-miR-10b-5p, hsa-miR-1180-3p, hsa-miR-1184, hsa-miR-1185-5p, hsa-miR-1205, hsa-miR-1224-3p, hsa-miR-1224-5p, hsa-miR-1225-3p, hsa-miR-1227-3p, hsa-miR-122b-5p, hsa-miR-1237-3p, hsa-miR-124-3p, hsa-miR-1245b-5p, hsa-miR-1248, hsa-miR-1249-5p, hsa-miR-1256, hsa-miR-1257,
hsa-miR-125a-5p, hsa-miR-125b-5p, hsa-miR-126-5p, hsa-miR-1260a, hsa-miR-1260b, hsa-miR-1275, hsa-miR-1277-5p, hsa-miR-128-3p, hsa-miR-1286, hsa-miR-129-5p, hsa-miR-1296-3p, hsa-miR-1297, hsa-miR-1304-5p, hsa-miR-130b-5p, hsa-miR-134-5p, hsa-miR-140-3p, hsa-miR-142-3p, hsa-miR-1468-3p, hsa-miR-146a-3p, hsa-miR-149-3p, hsa-miR-150-3p, hsa-miR-152-5p, hsa-miR-153-3p, hsa-miR-15a-5p, hsa-miR-15b-5p,
hsa-miR-16-2-3p, hsa-miR-16-5p, hsa-miR-17-3p, hsa-miR-17-5p, hsa-miR-181a-5p, hsa-miR-181b-2-3p, hsa-miR-181b-3p, hsa-miR-181b-5p, hsa-miR-181c-5p, hsa-miR-181d-5p, hsa-miR-182-3p, hsa-miR-1827, hsa-miR-185-3p, hsa-miR-190a-3p, hsa-miR-1910-5p, hsa-miR-1913, hsa-miR-192-5p, hsa-miR-193a-3p, hsa-miR-193b-3p, hsa-miR-193b-5p, hsa-miR-194-3p, hsa-miR-195-3p, hsa-miR-195-5p, hsa-miR-197-3p, hsa-miR-1972,
hsa-miR-199a-5p, hsa-miR-199b-5p, hsa-miR-19a-3p, hsa-miR-19b-3p, hsa-miR-200b-3p, hsa-miR-200c-3p, hsa-miR-202-5p, hsa-miR-203a-3p, hsa-miR-208a-3p, hsa-miR-208b-3p, hsa-miR-20a-5p, hsa-miR-20b-5p, hsa-miR-21-5p, hsa-miR-210-3p, hsa-miR-214-5p, hsa-miR-215-5p, hsa-miR-216a-3p, hsa-miR-216b-3p, hsa-miR-218-2-3p, hsa-miR-223-3p, hsa-miR-2355-5p, hsa-miR-24-3p, hsa-miR-25-3p, hsa-miR-26a-5p, hsa-miR-26b-5p,
hsa-miR-27a-3p, hsa-miR-27b-3p, hsa-miR-301a-5p, hsa-miR-301b-5p, hsa-miR-302a-3p, hsa-miR-302b-3p, hsa-miR-302c-3p, hsa-miR-302d-3p, hsa-miR-302e, hsa-miR-30a-3p, hsa-miR-30d-3p, hsa-miR-30e-3p, hsa-miR-3115, hsa-miR-3118, hsa-miR-3126-3p, hsa-miR-3126-5p, hsa-miR-3142, hsa-miR-3144-5p, hsa-miR-3156-5p, hsa-miR-3158-5p, hsa-miR-3163, hsa-miR-3184-5p, hsa-miR-3189-5p, hsa-miR-3191-3p, hsa-miR-3191-5p,
hsa-miR-32-3p, hsa-miR-32-5p, hsa-miR-320a-3p, hsa-miR-324-3p, hsa-miR-335-5p, hsa-miR-337-3p, hsa-miR-338-5p, hsa-miR-33a-3p, hsa-miR-342-3p, hsa-miR-345-3p, hsa-miR-34a-5p, hsa-miR-34b-3p, hsa-miR-34c-5p, hsa-miR-3605-5p, hsa-miR-3609, hsa-miR-361-3p, hsa-miR-3617-5p, hsa-miR-3622a-3p, hsa-miR-3622b-3p, hsa-miR-363-3p, hsa-miR-3650, hsa-miR-3660, hsa-miR-3667-3p, hsa-miR-367-3p, hsa-miR-3679-3p,
hsa-miR-3679-5p, hsa-miR-3681-3p, hsa-miR-3692-3p, hsa-miR-372-3p, hsa-miR-373-3p, hsa-miR-374b-3p, hsa-miR-3908, hsa-miR-3911, hsa-miR-3915, hsa-miR-3921, hsa-miR-3925-3p, hsa-miR-3942-5p, hsa-miR-3974, hsa-miR-410-3p, hsa-miR-421, hsa-miR-423-5p, hsa-miR-424-5p, hsa-miR-4256, hsa-miR-4260, hsa-miR-4262, hsa-miR-4271, hsa-miR-4272, hsa-miR-4277, hsa-miR-4282, hsa-miR-4284,
hsa-miR-4285, hsa-miR-4286, hsa-miR-429, hsa-miR-4291, hsa-miR-4304, hsa-miR-4307, hsa-miR-4310, hsa-miR-4319, hsa-miR-432-3p, hsa-miR-4325, hsa-miR-433-5p, hsa-miR-4420, hsa-miR-4427, hsa-miR-4433a-5p, hsa-miR-4433b-5p, hsa-miR-4438, hsa-miR-4440, hsa-miR-4446-5p, hsa-miR-4465, hsa-miR-4476, hsa-miR-4477a, hsa-miR-448, hsa-miR-4494, hsa-miR-4496, hsa-miR-4499,
hsa-miR-449a, hsa-miR-449b-5p, hsa-miR-450a-2-3p, hsa-miR-4510, hsa-miR-4512, hsa-miR-4524a-5p, hsa-miR-4524b-5p, hsa-miR-4526, hsa-miR-455-5p, hsa-miR-4634, hsa-miR-4643, hsa-miR-4645-3p, hsa-miR-4650-5p, hsa-miR-4652-5p, hsa-miR-4653-5p, hsa-miR-4659a-3p, hsa-miR-4659b-3p, hsa-miR-466, hsa-miR-4665-5p, hsa-miR-4668-5p, hsa-miR-4678, hsa-miR-4680-3p, hsa-miR-4688, hsa-miR-4689, hsa-miR-4691-5p,
hsa-miR-4695-3p, hsa-miR-4703-5p, hsa-miR-4706, hsa-miR-4710, hsa-miR-4712-3p, hsa-miR-4716-5p, hsa-miR-4717-5p, hsa-miR-4719, hsa-miR-4725-3p, hsa-miR-4728-5p, hsa-miR-4731-3p, hsa-miR-4732-3p, hsa-miR-4733-5p, hsa-miR-4742-3p, hsa-miR-4749-5p, hsa-miR-4750-3p, hsa-miR-4758-3p, hsa-miR-4761-5p, hsa-miR-4764-5p, hsa-miR-4766-3p, hsa-miR-4777-3p, hsa-miR-4781-5p, hsa-miR-4786-3p, hsa-miR-4789-3p, hsa-miR-4789-5p,
hsa-miR-4795-3p, hsa-miR-4796-3p, hsa-miR-4797-5p, hsa-miR-4801, hsa-miR-4802-3p, hsa-miR-486-3p, hsa-miR-494-3p, hsa-miR-497-5p, hsa-miR-4999-3p, hsa-miR-4999-5p, hsa-miR-499b-5p, hsa-miR-5007-5p, hsa-miR-5011-5p, hsa-miR-503-5p, hsa-miR-505-3p, hsa-miR-505-5p, hsa-miR-513a-5p, hsa-miR-5187-3p, hsa-miR-519d-3p, hsa-miR-520a-3p, hsa-miR-520b-3p, hsa-miR-520c-3p, hsa-miR-520d-3p, hsa-miR-520e-3p, hsa-miR-520f-3p,
hsa-miR-526b-3p, hsa-miR-532-5p, hsa-miR-543, hsa-miR-544a, hsa-miR-545-3p, hsa-miR-548a-3p, hsa-miR-548ae-3p, hsa-miR-548ah-3p, hsa-miR-548ah-5p, hsa-miR-548aj-3p, hsa-miR-548am-3p, hsa-miR-548aq-3p, hsa-miR-548ar-3p, hsa-miR-548at-5p, hsa-miR-548az-3p, hsa-miR-548c-3p, hsa-miR-548e-3p, hsa-miR-548f-3p, hsa-miR-548j-3p, hsa-miR-548l, hsa-miR-548n, hsa-miR-548p, hsa-miR-548x-3p, hsa-miR-5571-5p, hsa-miR-5572,
hsa-miR-5582-3p, hsa-miR-5585-5p, hsa-miR-5680, hsa-miR-5687, hsa-miR-5699-5p, hsa-miR-578, hsa-miR-584-3p, hsa-miR-596, hsa-miR-597-3p, hsa-miR-6077, hsa-miR-6085, hsa-miR-6089, hsa-miR-6127, hsa-miR-6129, hsa-miR-6130, hsa-miR-6133, hsa-miR-615-3p, hsa-miR-624-3p, hsa-miR-625-5p, hsa-miR-627-3p, hsa-miR-629-3p, hsa-miR-636, hsa-miR-641, hsa-miR-646, hsa-miR-6503-3p,
hsa-miR-6504-3p, hsa-miR-6505-5p, hsa-miR-6508-5p, hsa-miR-651-3p, hsa-miR-651-5p, hsa-miR-6511b-5p, hsa-miR-6513-3p, hsa-miR-6515-5p, hsa-miR-653-3p, hsa-miR-665, hsa-miR-670-5p, hsa-miR-6721-5p, hsa-miR-6732-3p, hsa-miR-6734-3p, hsa-miR-6743-5p, hsa-miR-6748-3p, hsa-miR-6751-5p, hsa-miR-6752-5p, hsa-miR-6753-5p, hsa-miR-6757-3p, hsa-miR-6758-3p, hsa-miR-6765-3p, hsa-miR-6776-3p, hsa-miR-6777-5p, hsa-miR-6780b-5p,
hsa-miR-6783-5p, hsa-miR-6785-5p, hsa-miR-6787-3p, hsa-miR-6792-3p, hsa-miR-6794-3p, hsa-miR-6797-5p, hsa-miR-6801-5p, hsa-miR-6803-5p, hsa-miR-6808-5p, hsa-miR-6810-5p, hsa-miR-6811-5p, hsa-miR-6813-5p, hsa-miR-6823-5p, hsa-miR-6825-5p, hsa-miR-6829-5p, hsa-miR-6834-5p, hsa-miR-6835-5p, hsa-miR-6838-5p, hsa-miR-6842-5p, hsa-miR-6847-3p, hsa-miR-6857-3p, hsa-miR-6858-5p, hsa-miR-6868-3p, hsa-miR-6873-5p, hsa-miR-6875-3p,
hsa-miR-6875-5p, hsa-miR-6876-5p, hsa-miR-6883-5p, hsa-miR-6889-5p, hsa-miR-6893-5p, hsa-miR-7-1-3p, hsa-miR-7-2-3p, hsa-miR-7-5p, hsa-miR-7109-5p, hsa-miR-7110-5p, hsa-miR-7157-5p, hsa-miR-7159-5p, hsa-miR-766-3p, hsa-miR-766-5p, hsa-miR-7703, hsa-miR-7844-5p, hsa-miR-7847-3p, hsa-miR-8057, hsa-miR-8066, hsa-miR-8067, hsa-miR-885-3p, hsa-miR-888-3p, hsa-miR-92a-3p, hsa-miR-92b-3p, hsa-miR-93-5p,
hsa-miR-940, hsa-miR-943, hsa-miR-95-5p, hsa-miR-98-5p, hsa-miR-99a-5p
